GO term: arachidonate secretion
Species: Xenopus tropicalis
Database: Gene Ontology annotations
Description: The controlled release of arachidonic acid from a cell or a tissue.
Identifier: GO:0050482
Synonyms: arachidonic acid secretion
Parent terms: is a icosanoid secretion; is a arachidonate transport
Aspect: biological process
Evidence codes: IEA electronic annotation

Genes annotated directly: acts upstream of or within, IEA (11):
LOC116407702, LOC116407767, oc90, pla2g12a, pla2g12b, pla2g1b, pla2g1bl, pla2g2d, pla2g2e, pla2g3, proca1
